Sema3A PAK dependent Axon repulsion
Homo sapiens, Harmonizome dataset Reactome Pathways 2014

Link: http://www.reactome.org/PathwayBrowser/#/R-HSA-399954
Set type: pathway

Genes (16):
CFL1 FES FYN HSP90AA1 HSP90AB1 LIMK1 NRP1 PAK1 PAK2 PAK3 PLXNA1 PLXNA2 PLXNA3 PLXNA4 RAC1 SEMA3A
